Organism: Homo sapiens
Source: Enrichr library GWAS Catalog 2025
Set type: genes mapped to variants associated with a trait
Resource: https://www.ebi.ac.uk/gwas

Genes (11):
- SLC4A10 (solute carrier family 4 member 10)
- FAM53B (family with sequence similarity 53 member B)
- LHPP (phospholysine phosphohistidine inorganic pyrophosphate phosphatase)
- EEF1AKMT2 (EEF1A lysine methyltransferase 2)
- HRK (harakiri, BCL2 interacting protein)
- RNFT2 (ring finger protein, transmembrane 2)
- TESC (tescalcin)
- ABRAXAS2 (abraxas 2, BRISC complex subunit)
- FBXW8 (F-box and WD repeat domain containing 8)
- MAST4 (microtubule associated serine/threonine kinase family member 4)
- DPP4 (dipeptidyl peptidase 4)

Gene set: HIPPOCAMPAL TAIL VOLUME
